Organism: Mus musculus
Source: Gene Ontology annotations
Aspect: cellular component
Evidence codes: IEA electronic annotation; ISO sequence orthology

Genes annotated directly (2):
- Sod1: part of, IEA; ISO
- Ccs: part of, IEA; ISO

GO term: superoxide dismutase copper chaperone complex
A protein complex which is capable of superoxide dismutase copper chaperone activity.
Identifier: GO:1902694
Parent terms: is a metallochaperone complex
